Organism: Mus musculus
Source: miEAA, GO Annotations indirect mature

microRNAs (35):
- mmu-miR-466m-5p
- mmu-miR-471-3p
- mmu-miR-200b-3p
- mmu-miR-429-3p
- mmu-miR-24-3p
- mmu-miR-200c-3p
- mmu-miR-669m-5p
- mmu-miR-324-3p
- mmu-miR-466h-5p
- mmu-miR-190a-5p
- mmu-miR-466l-5p
- mmu-miR-9-5p
- mmu-miR-326-3p
- mmu-miR-362-5p
- mmu-miR-466k
- mmu-miR-590-5p
- mmu-miR-125b-5p
- mmu-miR-488-3p
- mmu-miR-5104
- mmu-miR-374b-5p
- mmu-miR-17-5p
- mmu-miR-466n-5p
- mmu-miR-181a-5p
- mmu-miR-369-3p
- mmu-miR-466i-5p
- mmu-miR-26a-5p
- mmu-miR-466j
- mmu-miR-21a-5p
- mmu-miR-425-5p
- mmu-miR-758-3p
- mmu-miR-136-5p
- mmu-miR-466d-5p
- mmu-miR-324-5p
- mmu-miR-340-5p
- mmu-miR-539-5p

microRNA set: dendritic growth cone (GO:0044294)
